# positive regulation of thiamine biosynthetic process

Organism: Saccharomyces cerevisiae S288C
Source: Gene Ontology annotations
Aspect: biological process
Evidence codes: IGI genetic interaction; IMP mutant phenotype; IPI physical interaction

Any process that increases the frequency, rate or extent of the chemical reactions and pathways resulting in the formation of thiamine.

Genes annotated directly (3):
- THI2 (Thi2p): involved in, IMP PMID:1551422
- PDC2 (Pdc2p): involved in, IGI with THI2 PMID:16850348; IGI with THI3 PMID:16850348; IMP PMID:16850348
- THI3 (branched-chain-2-oxoacid decarboxylase THI3): involved in, IMP PMID:16194233; IPI with THI2 PMID:16194233; IMP PMID:19013460; IPI with PDC2 PMID:19013460

Identifier: GO:0090180
Synonyms: positive regulation of thiamin biosynthetic process
Parent terms: is a positive regulation of vitamin metabolic process; is a regulation of thiamine biosynthetic process; is a positive regulation of alcohol biosynthetic process
Regulates: positively regulates thiamine biosynthetic process
